Captopril Action Pathway
Rattus norvegicus, SMPDB, Enrichment Map gene sets

Identifier: SMP0000146
Note: members projected from human orthologs

Genes (3):
Ace, Agt, Ren
